Organism: Bos taurus
Source: Gene Ontology annotations
Aspect: biological process
Evidence codes: IEA electronic annotation; ISS sequence or structural similarity

Genes annotated directly (3):
- CTNNB1 (catenin beta 1): involved in, ISS
- KCNAB2 (potassium voltage-gated channel subfamily A regulatory beta subunit 2): involved in, ISS
- RAB11B (RAB11B, member RAS oncogene family): involved in, ISS; IEA

Further genes annotated to more specific terms (12):
- ACTN2 (actinin alpha 2)
- AKT1 (AKT serine/threonine kinase 1)
- ARF6 (ADP ribosylation factor 6)
- CACHD1 (cache domain containing 1)
- COMMD1 (copper metabolism domain containing 1)
- GOPC (golgi associated PDZ and coiled-coil motif containing)
- GPM6B (glycoprotein M6B)
- MAP1A (microtubule associated protein 1A)
- NEDD4L (NEDD4 like E3 ubiquitin protein ligase)
- PICALM (phosphatidylinositol binding clathrin assembly protein)
- STX3 (syntaxin 3)
- TMEM35A (transmembrane protein 35A)

GO term: regulation of protein localization to cell surface
Any process that modulates the frequency, rate or extent of protein localization to the cell surface.
Identifier: GO:2000008
Synonyms: regulation of protein localisation at cell surface; regulation of protein localization at cell surface
Parent terms: is a regulation of protein localization
Regulates: regulates protein localization to cell surface
Child terms with annotated genes: negative regulation of protein localization to cell surface (7); positive regulation of protein localization to cell surface (5)
